# CHITAYAT SYNDROME

Organism: Rattus norvegicus
Source: Rat Genome Database disease ontology annotations
Evidence codes: ISO sequence orthology

A rare condition characterized by respiratory distress presenting at birth, bilateral accessory phalanx resulting in shortened index fingers with ulnar deviation, hallux valgus, and characteristic facial features including prominent eyes, hypertelorism, depressed nasal bridge, full lips, and upturned nose. (OMIM)

Genes annotated directly (1):
- Erf (Ets2 repressor factor): ISO from OMIM; ISO from ClinVar PMID:23354439

Identifier: DOID:9001260
Synonyms: CHYTS
Parent terms: is a polydactyly; is a newborn respiratory distress syndrome; is a syndrome; is a Congenital Limb Deformities; is a Hallux Valgus; is a Craniofacial Abnormalities; is a Bronchomalacia
